Phenotype: abnormal talus morphology
Species: Mus musculus
Database: Mouse Genome Informatics, Mammalian Phenotype annotations of single-gene genotypes
Description: any structural anomaly of the bone that articulates with the tibia and fibula
Identifier: MP:0005109
Synonyms: abnormal astragalus morphology
Parent terms: is a abnormal tarsal bone morphology

Genes whose perturbation gives this phenotype (6):
- Chst11 (carbohydrate sulfotransferase 11): Chst11<Gt(PT-1)1Wran>/Chst11<Gt(PT-1)1Wran> PMID:16079159
- Hoxa11 (homeobox A11): Hoxa11<tm2.1(Hoxa13)Ssp>/Hoxa11<tm2.1(Hoxa13)Ssp> PMID:11688568
- Plagl1 (pleiomorphic adenoma gene-like 1): Plagl1<tm1Jour>/Plagl1<+> PMID:17084362
- Smad3 (SMAD family member 3): Smad3<tm1Xfw>/Smad3<tm1Xfw> PMID:10082515
- Sox11 (SRY (sex determining region Y)-box 11): Sox11<tm1Weg>/Sox11<tm1Weg> PMID:15254231
- Zbtb16 (zinc finger and BTB domain containing 16): Zbtb16<tm1Ppp>/Zbtb16<tm1Ppp> PMID:10835630; Zbtb16<7t>/Zbtb16<7t> PMID:20338044
